# ribose 1-dehydrogenase (NADP+) activity

Organism: Mus musculus
Source: Gene Ontology annotations
Aspect: molecular function
Evidence codes: IEA electronic annotation; ISS sequence or structural similarity

Catalysis of the reaction: H2O + NADP+ + ribofuranose = D-ribonate + 2 H+ + NADPH.

Genes annotated directly (1):
- Dhdh (dihydrodiol dehydrogenase): enables, IEA; ISS

Identifier: GO:0050259
Parent terms: is a oxidoreductase activity, acting on the CH-OH group of donors, NAD or NADP as acceptor
